Organism: Danio rerio
Source: Gene Ontology annotations
Aspect: molecular function
Evidence codes: IEA electronic annotation; ISS sequence or structural similarity

Genes annotated directly (1):
- samhd1a (SAM domain and HD domain 1a): enables, ISS; IEA

GO term: deoxynucleoside triphosphate hydrolase activity
Catalysis of the reaction: dNTP + H2O = 2'-deoxynucleoside + H+ + triphosphate.
Identifier: GO:0106375
Parent terms: is a triphosphoric monoester hydrolase activity
